Leucine iModulon
Escherichia coli K-12 MG1655, iModulonDB, dataset precise815

Regulator: LeuO and Leu-tRNA and ppGpp
Category: Amino Acid Metabolism
Overlap with the known regulon: precision 80%, recall 100%
Method: independent component analysis of an RNA expression compendium
Expression variance explained: 0.44%

Member genes:
- leuD (b0071): 3-isopropylmalate dehydratase subunit LeuD [Amino acid transport and metabolism]
- leuC (b0072): 3-isopropylmalate dehydratase subunit LeuC [Amino acid transport and metabolism]
- leuB (b0073): 3-isopropylmalate dehydrogenase [Energy production and conversion]
- leuA (b0074): 2-isopropylmalate synthase [Amino acid transport and metabolism]
- ilvC (b3774): ketol-acid reductoisomerase (NADP(+)) [Amino acid transport and metabolism]
